macrophage
Sus scrofa, TISSUES (Jensen lab), knowledge channel; confidence from 1 to 5

Relatively long-lived phagocytic cell of mammalian tissues, derived from blood monocyte. Macrophages from different sites have distinctly different properties. Main types are peritoneal and alveolar macrophages, tissue macrophages (histiocytes), Kupffer cells of the liver, and osteoclasts. In response to foreign materials may become stimulated or activated. Macrophages play an important role in killing of some bacteria, protozoa, and tumour cells, release substances that stimulate other cells of the immune system, and are involved in antigen presentation. May further differentiate within chronic inflammatory lesions to epithelioid cells or may fuse to form foreign body giant cells or Langhans giant cells.

Identifier: BTO:0000801
Parent terms: part of immune system
Child terms with annotated genes: alveolar macrophage (3)
Aspect: BrendaTissueOBO

Genes annotated directly (1):
- TNF (tumor necrosis factor): confidence 4, UniProtKB-RC

Further genes annotated to more specific terms (3):
B4GALT5 NFATC1 SIGLEC1
